positive regulation of cation transmembrane transport
Mus musculus, Gene Ontology annotations

Any process that activates or increases the frequency, rate or extent of cation transmembrane transport.

Identifier: GO:1904064
Synonyms: up regulation of cation transmembrane transport; up-regulation of cation transmembrane transport; upregulation of cation transmembrane transport
Parent terms: is a positive regulation of monoatomic ion transmembrane transport; is a regulation of monoatomic cation transmembrane transport
Regulates: positively regulates monoatomic cation transmembrane transport
Child terms with annotated genes: positive regulation of iron ion transmembrane transport (3); positive regulation of potassium ion transmembrane transport (32); positive regulation of sodium ion transmembrane transport (25); positive regulation of calcium ion transmembrane transport (71); positive regulation of cation channel activity (48)
Aspect: biological process
Evidence codes: IEA electronic annotation

Genes annotated directly (2):
- Amigo1 (adhesion molecule with Ig like domain 1): involved in, IEA
- Akap6 (A kinase anchor protein 6): involved in, IEA

Further genes annotated to more specific terms (154):
Abl1, Adcyap1r1, Adrb1, Adrb2, Ager, Agtr1a, Akap5, Akap7, Ank2, Ank3, Ano6, Aplnr, Arf1, Asic2, Asph, Atp1b1, Atp1b2, Atp1b3, Atpsckmt, Bak1, Bax, Bdkrb1, Bmp4, Cacna1c, Cacna1d,
Cacna2d1, Cacnb2, Cacnb3, Cacnb4, Capn3, Casq1, Cav1, Cd19, Cd4, Cemip, Chp1, Clec4b1, Cnksr3, Cracr2a, Ctss, Cx3cl1, Cxcl10, Cxcl9, Cxcr3, Dnm2, Dpp6, Drd1, Edn1, Edn3, Ednra,
Ehd3, F2, F2r, F2rl3, Ffar1, Fgf13, Fgf14, Fhl1, Flna, Fxyd1, Fxyd2, Fxyd3, Fxyd4, Fxyd5, Fxyd6, Fxyd7, G6pd2, G6pdx, Gimap3, Gimap5, Gjc2, Gper1, Gpr39, Grin1, Grm6,
Gsto1, Hcn1, Heph, Ifng, Ikbkb, Il13, Kcna1, Kcnc1, Kcnc2, Kcne1, Kcne2, Kcne3, Kcne5, Kcnh2, Kcnip2, Kcnj11, Kcnj2, Kcnk3, Kcnmb1, Kcnn4, Kcnq1, Kif5b, Lcn2, Lhcgr, Lrrc26,
Lrrc38, Lrrc52, Lrrc55, Ms4a1, Nedd4l, Nipsnap2, Nos1, Nppa, Npsr1, Ntsr1, Oga, Oprk1, P2rx1, P2rx4, P2rx5, P2rx7, P2ry6, Pdpk1, Pirt, Plcg1, Plcg2, Plp1, Ppp3ca, Ppp3cb, Ppp3cc,
Ppp3r1, Ppp3r2, Prkg1, Prss8, Ptgdr2, Rapgef3, Rgs7, S100a1, Scn1b, Snap25, Snca, Sri, Stac, Stac2, Stac3, Stim1, Stim2, Stimate, Stk39, Tesc, Thy1, Trdn, Trpc1, Trpc3, Wnk1,
Wnk2, Wnk3, Wnk4, Xcl1
